hnf1a-as1 correlated genes
Homo sapiens, Enrichr library Enrichr Users Contributed Lists 2020

Set type: gene lists contributed by users
Resource: https://maayanlab.cloud/Enrichr

Genes (45):
- OCIAD1 (OCIA domain containing 1)
- AP4S1 (adaptor related protein complex 4 subunit sigma 1)
- EPB42 (erythrocyte membrane protein band 4.2)
- SACK1E (scaffolding CK1 anchoring protein E)
- RPAP2 (RNA polymerase II associated protein 2)
- MTHFR (methylenetetrahydrofolate reductase)
- LRIG2 (leucine rich repeats and immunoglobulin like domains 2)
- ISCA2 (iron-sulfur cluster assembly 2)
- KCNA7 (potassium voltage-gated channel subfamily A member 7)
- SLC36A4 (solute carrier family 36 member 4)
- PRKY (protein kinase Y-linked (pseudogene))
- MDFIC (MyoD family inhibitor domain containing)
- BRF1 (BRF1 general transcription factor IIIB subunit)
- THOC5 (THO complex subunit 5)
- CCL28 (C-C motif chemokine ligand 28)
- AGO3 (argonaute RISC catalytic component 3)
- GTF3C4 (general transcription factor IIIC subunit 4)
- RCOR2 (REST corepressor 2)
- CNKSR3 (CNKSR family member 3)
- RABIF (RAB interacting factor)
- KAT2B (lysine acetyltransferase 2B)
- KCNK6 (potassium two pore domain channel subfamily K member 6)
- VMA12 (vacuolar ATPase assembly factor VMA12)
- TTPAL (alpha tocopherol transfer protein like)
- LPAR3 (lysophosphatidic acid receptor 3)
- PEX11A (peroxisomal biogenesis factor 11 alpha)
- VPS53 (VPS53 subunit of GARP complex)
- PHAX (phosphorylated adaptor for RNA export)
- HMGA2 (high mobility group AT-hook 2)
- PIK3C3 (phosphatidylinositol 3-kinase catalytic subunit type 3)
- PRKX (protein kinase cAMP-dependent X-linked catalytic subunit)
- TRIM56 (tripartite motif containing 56)
- DBT (dihydrolipoamide branched chain transacylase E2)
- LPP (LIM domain containing preferred translocation partner in lipoma)
- BPNT1 (3'(2'), 5'-bisphosphate nucleotidase 1)
- ITGA8 (integrin subunit alpha 8)
- PTCD3 (pentatricopeptide repeat domain 3)
- SPN (sialophorin)
- SRSF12 (serine and arginine rich splicing factor 12)
- MPV17L (MPV17 mitochondrial inner membrane protein like)
- SAV1 (salvador family WW domain containing protein 1)
- CBX5 (chromobox 5)
- EAF1 (ELL associated factor 1)
- PXMP4 (peroxisomal membrane protein 4)
- PSMD8 (proteasome 26S subunit, non-ATPase 8)
